Human immunodeficiency virus Deoxyribonucleic acid (HIV DNA)
Therapeutic Target Database, clinical trial target



Drugs by highest clinical status
Phase 2: CI-1012 (inhibitor)
Phase 1: PBSVax (modulator)
